Disease: nuclear type mitochondrial complex I deficiency 20
Species: Xenopus laevis
Database: Alliance of Genome Resources disease annotations
Description: A nuclear type mitochondrial complex I deficiency characterized by infantile onset of acute metabolic acidosis, hypertrophic cardiomyopathy, and muscle weakness associated with deficiency of mitochondrial complex I activity in muscle, liver, and fibroblasts that has material basis in homozygous or compound heterozygous mutation in the ACAD9 gene on chromosome 3q21.3.
Identifier: DOID:0112072
Synonyms: ACAD9 deficiency; ACAD9-RELATED CONDITION; ACAD9-RELATED DISORDERS; Acyl-CoA dehydrogenase 9 deficiency; deficiency of acyl-CoA dehydrogenase family, member 9; MC1DN20
Parent terms: is a autosomal recessive disease; is a nuclear type mitochondrial complex I deficiency; is a hypertrophic cardiomyopathy; is a Acidoses; is a Muscle Weakness; is a amino acid metabolic disorder
Evidence codes: IEA electronic annotation

Associated genes (1):
- acad9.S (acyl-CoA dehydrogenase family member 9 S homeolog): implicated via orthology, IEA based on ACAD9 (Hsa)
